Dyschromatosis universalis hereditaria
Homo sapiens, Orphanet rare diseases and associated genes

A rare, genetic, pigmentation anomaly of the skin characterized by generalized, irregularly shaped, asymptomatic, hyper- and hypopigmented macules distributed in a reticular pattern involving the trunk, limbs, and sometimes the face. The palms, soles and mucosa are usually not affected. Systemic abnormalities have been rarely reported.

Identifier: ORPHA:241
Parent terms: is a Genetic hyperpigmentation of the skin; is a Hyperpigmentation of the skin

Associated genes (1):
- ABCB6 (ATP binding cassette subfamily B member 6 (LAN blood group)): disease-causing germline mutation(s), PMID:23519333
